GO term: lysyl-tRNA aminoacylation
Species: Aspergillus nidulans FGSC A4
Database: Gene Ontology annotations
Description: The process of coupling lysine to lysyl-tRNA, catalyzed by lysyl-tRNA synthetase. The lysyl-tRNA synthetase is a class-II synthetase. The activated amino acid is transferred to the 3'-OH group of a lysine-accetping tRNA.
Identifier: GO:0006430
Parent terms: is a tRNA aminoacylation for protein translation
Aspect: biological process
Evidence codes: IEA electronic annotation

Genes annotated directly (1):
- ANIA_01913 (lysine--tRNA ligase KRS1): involved in, IEA
